Organism: Mus musculus
Source: MSigDB 2026.2.Mm, BioCarta pathways

Members (12):
- Stat5a (signal transducer and activator of transcription 5A)
- Tnf (tumor necrosis factor)
- Stat1 (signal transducer and activator of transcription 1)
- Il1a (interleukin 1 alpha)
- Hmox1 (heme oxygenase 1)
- Jak1 (Janus kinase 1)
- Blvra (biliverdin reductase A)
- Stat3 (signal transducer and activator of transcription 3)
- Il6 (interleukin 6)
- Il10 (interleukin 10)
- Il10rb (interleukin 10 receptor, beta)
- Il10ra (interleukin 10 receptor, alpha)

Gene set: BIOCARTA_IL10_PATHWAY
IL-10 Anti-inflammatory Signaling Pathway. IL-10 is a cytokine with potent anti-inflammatory properties, repressing the expression of inflammatory cytokines such as TNF-alpha, IL-6 and IL-1 by activated macrophages. The IL-10 receptor is in the JAK/STAT class of receptors but activation of the JAK/STAT pathways by IL-10 does not appear on its own to be responsible for the anti-inflammatory properties of this cytokine. The anti-inflammatory actions of IL-10 appear to require induction of the enzyme heme oxygenase-1 (HO-1) through a map kinase pathway involving the p38 kinases. HO-1 is involved in the biosynthesis of heme, and catalyzes a reaction producing carbon monoxide, free iron, and the heme precursor biliverdin. HO-1 is induced by IL-10 and is also induced by oxidative stress. Blocking HO-1 with inhibitors or antisense blocks the anti-inflammatory actions of IL-10. The anti-inflammatory actions of HO-1 appear to be the result of signaling by carbon monoxide it produces since removal of CO blocks the anti-inflammatory action of IL-10 and HO-1. The anti-inflammatory actions of IL-10 may be therapeutically useful either directly or through modulation of HO-1 activity.
